Organism: Synechococcus elongatus PCC 7942
Source: iModulonDB, dataset elprecise300
Method: independent component analysis of an RNA expression compendium
Expression variance explained: 0.20%

Member genes:
- HTX97_RS00025
- HTX97_RS00005
- Synpcc7942_0119
- Synpcc7942_0123
- Synpcc7942_0717
- Synpcc7942_0755
- Synpcc7942_1350
- Synpcc7942_1532
- Synpcc7942_1605
- Synpcc7942_1785

iModulon: SG_14 iModulon
Category: single_gene
